# ESR1 (estrogen receptor 1)

Organism: Homo sapiens
Source: ChEA3 tissue library, adipose
Content: genes co-expressed with the factor in samples of this tissue

Co-expressed genes (300):
SORBS1, ACVR1C, ACSS3, CACHD1, BCL2, TMEM132C, GNAL, ZNF704, SLC19A3, SIK2, MYOM1, PREX2, HLF, NAALAD2, RGS22, RNF180, MPDZ, MAGI1, SNX1, AC013461.1, NIPSNAP3B, GHR, PHKA2, EPB41L4B, PFKFB3,
DENND11, PHLDB2, PRKAR2B, GRK3, MTURN, CRY2, EPHX2, ITSN1, CEP68, CPED1, RRAGD, APBB2, THSD7B, ALDH2, ESYT1, EPB41L2, FAM13A, AFDN, PER3, RNF144A, STAT5B, MAOB, KLF8, PDZD2, PIK3CB,
KDR, ARHGEF6, PLIN1, FREM1, NTRK2, FYCO1, ARHGEF7, DDHD2, NR3C1, EIF4E3, PTGER3, SOX5, C8orf34, TTPA, ATP8B4, SMARCA2, FLT1, CAT, KIF13A, DAPK2, AP000445.1, ORMDL3, ABLIM1, SHE, F8,
RALGAPA2, TNS1, KAT2B, ALPK3, GUCY1A1, POLI, GNAI1, JHY, CCDC50, EZH1, STOX1, FBXO25, ATP9A, GABRE, ZNF366, FGD5, ANKRD40, CARINH, SV2B, NMNAT3, KCNIP2, C1orf115, MTUS1, CD93, SHROOM4,
COBLL1, PGR, TACC1, GSE1, FRMD1, ATXN1L, EIF4EBP2, EXOC6B, MCC, THRB, PCDHB12, IGF1, MATN2, PLXNA4, YPEL2, PRKCH, TBC1D4, EBF1, PPP1R12B, DNM3, PTPN21, MCAM, PGM5, CRYBG3, ABCA10,
CDS2, ASPNAT, GLCCI1, FRY, EPAS1, FRMD4A, PLAAT3, PTPN3, ECM2, MAOA, RNF150, LVRN, FBXO27, PCCA, TMTC1, MTMR12, MARK1, COL25A1, REV1, KLF11, SECISBP2, SESTD1, GPRASP1, RMND5A, PPM1A,
EBF3, PTPRM, GYG2, ALDH5A1, GKAP1, SIPA1L2, ASPA, ANO6, DMD, CERT1, STX7, DUSP16, AR, PPP1R9A, GARNL3, PALM2AKAP2, PTPRB, TPRG1, TPPP, A2M, MARF1, ITSN2, WWP1, FRA10AC1, TRARG1,
ABCA8, ANOS1, PPM1L, PHF10, GSDMB, TJP2, PALMD, NR1D2, MTHFD1, PTPRQ, ADAM22, LONRF2, MAP3K5, APOL6, STARD8, NCOA1, RGS6, NRIP1, MAPT, ST8SIA4, UVRAG, DIS3L, KIF16B, EFCAB14, ADGRF5,
MT-CO1, BICRAL, TCF4, PTPRF, CYRIA, KLHL3, SNTG2, AC073850.6, THSD7A, ITGA1, B4GALNT2, ENPP4, PARM1, DOCK8, HIP1, MAST4, PHYKPL, CFLAR, STARD9, ECHDC2, ZNF33A, CAST, CEP112, DDR2, TSHZ2,
RFTN1, ATP2B4, OGA, KANSL1L, LDB2, TFDP2, PYGL, DHRS12, PCDH12, ACADSB, EMCN, GLYAT, LAMA3, ADCYAP1R1, ARPP19, RAPGEF5, PKD1L2, MAN2A2, CSDE1, KDM3B, ABCA5, ZNF662, AQP7, SMARCC2, FRYL,
ZBTB7C, FBXO11, DCAF5, N4BP2L2, ARHGEF28, TEK, ARHGAP31, CBX7, AFF1, KMT5B, ADCY6, GOLGA8N, YPEL1, KIAA1671, WWOX, SP1, ST3GAL6, MOB3B, CAPS2, NBPF10, FAXDC2, ITPRIPL1, ENPEP, VSTM4, NR3C2,
SDK1, PTPN4, SYNE3, WNK1, MSH3, ITGA9, ACADL, MT-ND1, MEOX2, DSC2, PECAM1, CDH23, DNAAF9, MTARC1, ELAPOR2, KALRN, STAU2, PIK3C2B, PEG3, CILK1, NFIB, CTPS2, ZNF592, PCMTD1, LRRC8C
